Factor: Ddit3 (DNA-damage inducible transcript 3)
Species: Mus musculus
Database: ChIP-Atlas target genes
Method: ChIP-seq peaks within 5 kb of the transcription start site, averaged over public experiments; at most 1,000 genes are listed

Genes ranked by mean peak score (283):
Agap1 Angptl6 Sars1 Heatr4 Acot2 Nfe2l1 Nup62 Il4i1b Atf5 Hspa9 Eif3c Lonp1 Catsperd Hdac4 Cebpb Arl14ep Rcc2 Ero1a Kdm6b Sqstm1 Irf2bp2 Ddx19b Aars1 Sesn2 Rin1
Lhfpl2 Nfil3 Trib3 Glce Slc38a7 Atf6 Tcstv3 Zbtb18 Iars1 Gtpbp2 Tas2r143 Trim46 Krtcap2 B4galnt2 Eprs1 Hspa5 Tbpl1 Ptx3 Piezo1 Rpl13a Clcn3 Kpna1 Brox Aida Arhgef2
Cdsn Arhgap12 Ghitm Wdr25 Wars1 4931414P19Rik Cyb5r1 Gadd45a Tab2 Gramd1b Meak7 Crebzf Cldn34d Fads3 Lama1 Slc25a39 Rasip1 Izumo1 Vezt Fgd6 Zbtb7b Mbnl2 Gm12258 Ccl20 Stbd1
Slc1a7 Phyhd1 Abcc4 Pfdn1 Tpx2 Taf15 Prss56 Fam227b Dtwd1 Soat2 Zbtb7c Ttc23 Slit2 Sel1l Malt1 Ehbp1l1 Itgb5 Prdm15 Paqr3 Zc3hav1 4921524J17Rik Uri1 Xpot Abraxas1 Vldlr
Myd88 Acaa1a Flrt1 Ppp1r15a Plekha4 Artn B3galt9 Lmbrd1 Lurap1l Cxadr Slc19a2 Ift172 Arpc5l Ywhag Rps29 Gm867 Spata1 Gng5 Rabepk Cd74 Lsm14a Mrtfa Etv5 Nemf Angptl4
Maz Itgb7 Fibin Accs Vstm4 Hfe Stk40 Hhipl1 Snai2 Cyp2ab1 Srpra Foxred1 Apmap Tcea1 Tenm4 Rpl7 Rdh10 Niban1 Dpf2 Thsd4 Rnf213 Reep2 Kcnmb3 Abhd12b Sos1
Mlx Gnpnat1 Coasy Ascc2 Itih2 Rbbp5 Rchy1 Emp2 Flnc Mphosph9 Mtrfr Ugt1a6a Zfc3h1 Thap2 Steap1 Snx33 Slc41a3 Pmm1 Amacr Retreg2 Cnppd1 Zbtb38 Leprotl1 Trem3 Slc7a2
Serpinb10 Adamts14 Atp6v1g1 Or2g25 Msmb Zc3h18 Macrod1 Szrd1 Ptbp1 Pdgfc 9930111J21Rik2 9930111J21Rik1 Vars1 D17H6S56E-5 Wwox Pop5 Uqcrq Gdf9 Ca6 Bdnf Ptpn21 H3c13 H2bc18 Dut Tacc2
Gpx4 Gpatch3 Ss18l2 Sertad2 Samd4 Poli Znhit3 Gpaa1 Exosc4 Kdm7a Dusp6 Dnaja3 Coro7 Zfp668 Zfp646 Mycbp2 Me1 Krtap3-1 Spata2 Rnf114 Syne1 Mrpl24 Tmtc2 Tgif1 Sipa1l1
Pan2 Lrrk1 Il23a Hdac8 Chdh Ccp110 Sh3tc2 Edem3 Aff1 Oasl1 Mars1 Tmem203 Ndor1 Arl13a Zfp184 Cmss1 Snx1 Mrpl44 Degs2 Ciao2a Ypel5 Vmp1 Cluh Clca4a Snrnp35
Eif2s2 Lcn2 Hnf1b Has2 Aldh1l2 Wdr59 Ttc27 Rsbn1 Dkk2 Cnpy2 Tagln2 Mtm1 Marchf6 Ccdc152 Ube2l3 Nfu1 Kansl1 Uba6 Arhgef11 Rd3 Mettl6 Eaf1 Dusp5 Cfap221 Neto2
Nr4a2 Vmn2r102 Atf3 Bace1 Gdf15 Retn Myod1 Adipoq
